MELPHALAN
Homo sapiens, Probes & Drugs

Targets (17):
- CHRM1 (cholinergic receptor muscarinic 1): cellular pActivity 4.66
- ADRA2A (adrenoceptor alpha 2A): biochemical pActivity 4.95
- SLC6A3 (solute carrier family 6 member 3): biochemical pActivity 4.77
- PTGS1 (prostaglandin-endoperoxide synthase 1): biochemical pActivity 5.17
- ABCB11 (ATP binding cassette subfamily B member 11): biochemical pActivity 4.03
- TGR: biochemical pActivity 4.85
- ACHE (acetylcholinesterase (Yt blood group)): biochemical pActivity 4.7
- KCNH2 (potassium voltage-gated channel subfamily H member 2): biochemical pActivity 5.32
- HIF1A (hypoxia inducible factor 1 subunit alpha): biochemical pActivity 4.3
- CYP3A4 (cytochrome P450 family 3 subfamily A member 4): biochemical pActivity 5.5
- SLC7A5 (solute carrier family 7 member 5): biochemical pActivity 4.26
- CHRM2 (cholinergic receptor muscarinic 2): biochemical pActivity 4.87
- ALDH1A1 (aldehyde dehydrogenase 1 family member A1): biochemical pActivity 5.55
- FFP: biochemical pActivity 5.25
- DRD3 (dopamine receptor D3): biochemical pActivity 4.61
- OPRM1 (opioid receptor mu 1): biochemical pActivity 4.69
- ALOX15 (arachidonate 15-lipoxygenase): biochemical pActivity 4.5
